# Bethanechol

Organism: Homo sapiens
Source: Harmonizome dataset CTD Gene-Chemical Interactions
Set type: chemical
Association: gene-chemical associations by manual literature curation
Measurement: association by literature curation

The carbamic acid ester of 2-methylcholine. A slowly hydrolysed muscarinic agonist with no nicotinic effects, it is used as its chloride salt to increase smooth muscle tone, as in the gastrointestinal tract following abdominal surgery, treatment of gastro-oesophageal reflux disease, and as an alternative to catheterisation in the treatment of non-obstructive urinary retention. (Chemical Entities of Biological Interest Ontology, CHEBI_3084)

Genes (9):
- APP (amyloid beta precursor protein)
- CALCA (calcitonin related polypeptide alpha)
- CHRM1 (cholinergic receptor muscarinic 1)
- CHRM2 (cholinergic receptor muscarinic 2)
- CHRM3 (cholinergic receptor muscarinic 3)
- CHRM4 (cholinergic receptor muscarinic 4)
- GAST (gastrin)
- SCT (secretin)
- SST (somatostatin)

Link: http://ctdbase.org/detail.go?type=chem&acc=D018723
